# N-acetylsphingosine

Organism: Homo sapiens
Source: Harmonizome dataset CTD Gene-Chemical Interactions
Set type: chemical
Association: gene-chemical associations by manual literature curation
Measurement: association by literature curation

A N-acylsphingosine that has formula C20H39NO3. (Chemical Entities of Biological Interest Ontology, CHEBI_46979)

Genes (39):
MAPK1, TXN, TP53, KDR, BCL2, CASP3, VEGFA, RAF1, GSTA3, GSK3B, STS, EGF, MAP3K5, GSK3A, ODC1, GSTA5, NFE2L2, HNF1A, LGALS3, BCL2L1, PLCG1, PLAT, AKT1, SERPINE1, RELA,
DAPK1, GSTA2, CTSD, NGF, MAPK9, MAPK3, CAV1, DFFB, CEBPB, SOD2, MDM2, TXNIP, CFTR, MCL1

Link: http://ctdbase.org/detail.go?type=chem&acc=C064769
